# positive regulation of male gonad development

Organism: Drosophila melanogaster
Source: Gene Ontology annotations
Aspect: biological process
Evidence codes: IMP mutant phenotype

Any process that activates or increases the frequency, rate or extent of male gonad development.

Genes annotated directly (1):
- poe (purity of essence): involved in, IMP PMID:37529615

Identifier: GO:2000020
Synonyms: positive regulation of testicular development; positive regulation of testis development
Parent terms: is a positive regulation of gonad development; is a regulation of male gonad development
Regulates: positively regulates male gonad development
